Organism: Drosophila melanogaster
Source: Alliance of Genome Resources curated wild-type expression

Genes expressed here (7):
- FMRFa (FMRFamide): (larval stage, immunohistochemistry) PMID:18499094
- btn (buttonless): (embryonic stage 12, RNA in situ) PMID:7821224; (dorsal closure stage, RNA in situ) PMID:7821224; 20 more
- zfh1 (Zn finger homeodomain 1): (larval stage, immunohistochemistry) PMID:18499094
- sNPF (short neuropeptide F precursor): (third instar larval stage, immunohistochemistry) PMID:15385546
- fray (frayed): (embryonic stage 16, RNA in situ) PMID:11163267; (embryonic stage 17, RNA in situ) PMID:11163267; 1 more
- dimm (dimmed): (third instar larval stage, in situ reporter) PMID:12642483
- Glt (Glutactin): (embryonic stage, immunohistochemistry) PMID:2108864

Structure: larval thoracic perisympathetic organ
Neurosecretory organ of a larval thoracic segment, formed by the axons of Tv neurons, wrapped around support cells, forming a compact, globular structure that projects dorsally above the surface of its neuromere (Brown et al., 2006).
Identifier: FBbt:00003217
Synonyms: larval dorsal neurohemal organ; tPSO
Parent terms: is a neurohemal organ; part of larval thoracic segment
